Organism: Homo sapiens
Source: ChEA3 tissue library, adipose
Content: genes co-expressed with the factor in samples of this tissue

Co-expressed genes (300):
ZNF205, PPP1R35, WDR24, RPS6KB2, RNF126, LIAT1, PRPF31, BCL7C, PELI3, OR7E38P, RP11-195F19.5, ZNF593, TEN1, C16orf95, TMEM191A, TRIOBP, ZBTB32, ARMC5, NCK2, TMEM258, IQCH, ZBTB45, TRIM7, AK1, CFAP410,
RFX4, ADAD2, RP11-434D12.1, MBLAC1, FAM161B, EIF2B2, TXNL4B, PMM2, FXYD6-FXYD2, TANGO6, C14orf93, BANP, OGFOD2, SKOR1, ESS2, CCNQ, SHF, SRA1, FOXK2, ORAI3, SMIM26, SLX4, YPEL4, RBM19, DIS3L2,
SPNS1, CEP131, RP11-206L10.8, CENPBD2P, E2F4, JMJD8, MRPL36, MPI, ARHGEF19, CACFD1, PINK1, PHF24, MED27, VPS51, MYL6B, NUDT22, MROH1, OVCA2, NDUFV2, CCDC183, ALKBH6, PKD1L3, MAZ, DAGLA, GRTP1,
GS1-259H13.13, BRD3OS, SLC50A1, HGS, PRPH, NRG2, TXNRD2, OPLAH, E4F1, RIOX1, LRRC37A15P, TEN1-CDK3, SLC25A1P5, H2BP2, LRRC74BNL, RAB43, C6orf47, ATG101, ZNF629, ANG, TECPR2, PARP16, CD177, CSNK1G1, SLX1A,
KDM8, AC241585.1, MISFA, MANEAL, RPL13AP7, ZBED1, ZBTB17, RP11-81A22.5, FAM187A, NRXN2, LARP6, POLDIP2, CROCCP2, BAHD1, CHMP6, AC245100.1, CNTN4, U47924.6, WDR81, TSTD3P, NEURL4, SORD2P, FAM110A, MRPS2, FBXL22,
DEXI, SUV39H1, GUSBP2, AP1B1, MRPL46, NUPR2, ELOA, MYG1, RP11-505K9.4, C20orf204, PHKG2, ZNF74, RAET1G, SVIL2P, RP11-104G3.2, RP11-274B21.13, LMNTD2, PRIM2, SERGEF, PLA2G15, FUT4, PPP1R16A, RPL13AP6, RP11-834C11.7, GPR162,
ZNRF2P2, RBM4B, EIF6, C5orf34, MTLN, ERVK3-1, CHFR, GNB5, TMEM191C, FKBP4, RAB3A, SMIM10L2B, CAND2, EEF1D, RCL1, RP11-458D21.5, TCP10L, MKRN3, NRN1L, NUBP2, SLC68A1, SLX1B, FIGNL2, DDX54, FAM86HP,
SLC25A34, FAM86C1P, NOL12, DLGAP2, IQCC, KATNIP, RP11-464D20.2, FBXL19, ZC3H10, CNIH2, KCNC2, SNUPN, RP11-27I1.4, NAA60, WASHC2EP, GJA9, EPN1, RP11-15H20.8, ABHD16A, MTX1, PRR34, RIMS1, APBA3, RPL23AP53, CSPG4P11,
CSPG4P10, C3orf38, RPS10P2, TINCR, RP11-264F23.1, AC093724.2, TMEM231, KPNA6, SMCO4, SRGAP2, WASHC2FP, SYNJ2BP-COX16, SLC22A4, NKX6-2, C16orf46, RP11-231C14.6, RPL23AP74, SMURF2P1, RP11-111F5.5, NOP14, TMEM191B, RP11-507M3.1, MAPK8IP1, LINC03124, H3P4,
SGTA, ERICH6, PDPK2P, CH17-478G19.2, RP11-1415C14.4, PARGP1, OR7E14P, STRIP1, SRP54-AS1, KLC2, RP11-96L14.7, FTH1P16, STPG4, RP11-425L10.1, VMA12, MDP1, RBAK-RBAKDN, ZNF174, ZSWIM8, RP11-100G15.12, H3-7, RSU1P3, CIAO3, SCNN1G, RP11-407P15.1,
ALDH3B1, RP11-74C1.2, BEND3P3, RP11-43F13.1, TMEM102, CTD-2547E10.6, LINC00674, RP11-145E5.5, ATE1OSP, KRT18P31, ATP13A2, SORD, AC092798.2, RPL23AP2, CHRNA5, RP11-574E24.3, PTRH1, CCDC86, OS9, RPL13P6, FAM86FP, RNF215, AMZ1, SNF8, ZDHHC4,
CYP17A1, ZFP41, IMP3, RTL1, GFER, CENPN, ALKAL2, ACKR5, DNMBP, AC092835.2, PRRT3, SIX5, AC005779.2, NBDY, RP11-475I24.9, CCDC150P1, EMG1, RP3-454G6.2, SNX18P26, MOCS3, TRIM17, RABL6, CDIPTOSP, RP11-763B22.3, PYY2

Transcription factor: ZNF747 (zinc finger protein 747)
